Gene set: positive regulation of protein serine/threonine kinase activity (GO:0071902)
Species: Drosophila melanogaster
Database: FlyEnrichr library GO Biological Process 2018
Set type: genes annotated to a Gene Ontology biological process

Genes (18):
CG16903, Cks30A, Cks85A, CycC, CycH, CycK, CycT, CycY, koko, Pi3K92E, Rac1, raptor, Rho1, rictor, Schip1, Sin1, step, Sumo
